thioredoxin peroxidase activity
Candida dubliniensis CD36, Gene Ontology annotations

Catalysis of the reaction: [thioredoxin]-dithiol + H2O2 = [thioredoxin]-disulfide + H2O.

Identifier: GO:0008379
Synonyms: thiol peroxidase activity; TPx activity; TrxPx activity
Parent terms: is a thioredoxin-dependent peroxiredoxin activity
Aspect: molecular function
Evidence codes: IEA electronic annotation

Genes annotated directly: enables, IEA (4):
TRP99, CD36_86140, CD36_60860, AHP2
